DNA binding
Candida parapsilosis CDC317, Gene Ontology annotations

Any molecular function by which a gene product interacts selectively and non-covalently with DNA (deoxyribonucleic acid).

Identifier: GO:0003677
Parent terms: is a nucleic acid binding
Child terms with annotated genes: DNA secondary structure binding (5); damaged DNA binding (10); double-stranded DNA binding (32); single-stranded DNA binding (19); DNA binding, bending (1); chromatin DNA binding (3); sequence-specific DNA binding (31); G-quadruplex DNA binding (1); flap-structured DNA binding (1)
Aspect: molecular function
Evidence codes: IEA electronic annotation; ISS sequence or structural similarity

Genes annotated directly (3):
- RPB11 (DNA-directed RNA polymerase II core subunit): enables, IEA | contributes to, IEA
- REP1 (Rep1p): enables, IEA; ISS PMID:36723430
- CPAR2_500440 (DNA-directed RNA polymerase II core subunit): enables, IEA | contributes to, IEA

Genes annotated directly: enables, IEA (152):
ADAEC, APN1, APN2, ARO80, ASG1, CAS1, CAT8, CDC46, CDC47, CDC54, CPAR2_102310, CPAR2_107090, CPAR2_107490, CPAR2_107840, CPAR2_107870, CPAR2_108630, CPAR2_109960, CPAR2_110260, CPAR2_200040, CPAR2_201310, CPAR2_202090, CPAR2_203000, CPAR2_203470, CPAR2_204010, CPAR2_204230,
CPAR2_204540, CPAR2_208630, CPAR2_208640, CPAR2_208840, CPAR2_209930, CPAR2_210620, CPAR2_211150, CPAR2_213880, CPAR2_301200, CPAR2_401480, CPAR2_401530, CPAR2_401940, CPAR2_402210, CPAR2_402830, CPAR2_403620, CPAR2_404980, CPAR2_405260, CPAR2_405270, CPAR2_405610, CPAR2_501570, CPAR2_603450, CPAR2_603660, CPAR2_704370, CPAR2_800170, CPAR2_801060,
CPAR2_803660, CPAR2_807480, CPAR2_808180, CSE4, CTA7, CTF1, CUP2, CUP9, DAL81, DLH1, DPB2, EFG1, EFH1, EXO1, FGR27, GLK1, GRF10, HAL9, HAP2, HAP5, HHF1, HHF22, HHT1, HHT2, HHT21,
HMI1, HTA2, HTA3, HYS2, ISW2, LIG4, MAC1, MBF1, MBP1, MCM1, MCM2, MCM3, MCM6, MIP1, MPH1, MRR1, MRR2, NAM7, NDT80, NTG1, ORC3, ORC4, PDS5, POB3, POL1,
POL2, POL3, POL30, POL5, PPR1, PUT3, PZF1, RAD1, RAD18, RAD2, RAD3, RAP1, REV3, RFA1, RFA2, RFC1, RFC2, RFC3, RFC4, RFC5, RFX1, RFX2, RLM1, RPA135, RPA190,
RPC19, RPC40, RPC53, RPO26, RPO41, RTF1, SEF1, SMC3, SPO11, SPT6, STB5, SUC1, SWI1, SWI4, SWI6, TAC1, TBP1, TERT, TFG1, TOP1, TOP2, YBL053, YOX1, ZCF10, ZCF13,
ZCF30, ZCF38

Further genes annotated to more specific terms (54):
- ASH1 (DNA-binding transcription repressor)
- BRF1 (transcription factor TFIIIB subunit)
- BRG1 (GATA-type transcription factor BRG1)
- BRN1 (condensin subunit)
- CAP1 (DNA-binding transcription factor)
- CPAR2_108640 (putative peptide hydrolase)
- CPAR2_200750 (uncharacterized protein)
- CPAR2_202220 (mismatch repair ATPase)
- CPAR2_206370 (uncharacterized protein)
- CPAR2_400330 (MutS family protein)
- CPAR2_400480 (transcription factor TFIIIC subunit)
- CPAR2_406980 (DNA-3-methyladenine glycosylase II)
- CPAR2_501260 (uncharacterized protein)
- CPAR2_501470 (deoxycytidyl transferase)
- CPAR2_501880 (uncharacterized protein)
- CPAR2_600670 (uncharacterized protein)
- CPAR2_700330 (ATP-dependent 3'-5' DNA helicase)
- CPAR2_800790 (MutS family protein)
- CPAR2_802060 (uncharacterized protein)
- CPAR2_803330 (transcription factor TFIIIC subunit)
- CPAR2_804580 (uncharacterized protein)
- CPAR2_807420 (uncharacterized protein)
- CPAR2_808150 (uncharacterized protein)
- CTA8 (stress-responsive transcription factor)
- FHL1 (Fhl1p)
- FPG1 (Fpg1p)
- GCF1 (Gcf1p)
- GLN3 (nitrogen-responsive transcriptional regulator)
- HAP31 (Hap31p)
- HCM1 (Hcm1p)
- MCD1 (kleisin alpha)
- MGM101 (Mgm101p)
- MIS11 (trifunctional formate-tetrahydrofolate ligase/methenyltetrahydrofolate cyclohydrolase/methylenetetrahydrofolate dehydrogenase)
- MLH1 (mismatch repair ATPase)
- MSH2 (mismatch repair ATPase)
- MSH6 (mismatch repair ATPase)
- MTP1
- OGG1 (8-oxoguanine glycosylase)
- PIF1 (DNA helicase)
- PMS1 (ATP-binding mismatch repair protein)
- RAD10 (Rad10p)
- RAD32 (DNA-directed DNA polymerase eta)
- SFL2 (Sfl2p)
- SFU1 (Sfu1p)
- SKN7 (kinase-regulated stress-responsive transcription factor)
- SMC1 (cohesin subunit)
- SMC2 (condensin subunit)
- SMC4 (condensin subunit)
- SMC6 (DNA repair protein)
- TBF1 (Tbf1p)
- TEN1 (Ten1p)
- TFC4 (transcription factor TFIIIC subunit)
- YCG1 (condensin subunit)
- YCS4 (condensin subunit)
